Compounds and their targets, Probes & Drugs
Organism: Homo sapiens
Each line gives the genes, then the name.

HDAC1 (cellular pActivity 6.41); HDAC6 (cellular pActivity 7.89) -> PD083003
HDAC1 (cellular pActivity 6.48); HDAC2 (cellular pActivity 6.48) -> PD183167
HDAC1 (cellular pActivity 6.55); HDAC6 (cellular pActivity 5.22); HDAC3 (cellular pActivity 6.57) -> PD171981
HDAC1 (cellular pActivity 6.64); HDAC2 (cellular pActivity 6.64) -> PD184002
HDAC1 (cellular pActivity 6.77); HDAC4 (cellular pActivity 7.16); HDAC6 (cellular pActivity 7.15) -> PD184728
HDAC1 (cellular pActivity 6.84); HDAC6 (cellular pActivity 7.81) -> PD216252
HDAC1 (cellular pActivity 7.06); HDAC4 (cellular pActivity 7.25); HDAC6 (cellular pActivity 7.07) -> Cyclo(-L-Am7(S2Py)-Aib-L-Phg-D-Pro-)
HDAC1 (cellular pActivity 7.07) -> PD081595
HDAC1 (cellular pActivity 7.24) -> PD084445
HDAC1 (cellular pActivity 7.24); HDAC2 (cellular pActivity 7.24) -> PD183077
HDAC1 (cellular pActivity 7.29) -> PD083680
HDAC1 (cellular pActivity 7.3) -> PD081680
HDAC1 (cellular pActivity 7.42) -> PD083670
HDAC1 (cellular pActivity 7.46) -> PD083859
HDAC1 (cellular pActivity 7.48) -> PD084986
HDAC1 (cellular pActivity 7.51) -> PD082189
HDAC1 (cellular pActivity 7.52) -> PD085022
HDAC1 (cellular pActivity 7.52); HDAC6 (cellular pActivity 7.94); HDAC8 (cellular pActivity 6.16) -> PD155202
HDAC1 (cellular pActivity 7.72) -> PD083915
HDAC1 (cellular pActivity 7.73) -> PD183041
HDAC1 (cellular pActivity 7.75) -> PD082357
HDAC1 (cellular pActivity 7.89) -> PD084105
HDAC1 (cellular pActivity 7.91); HDAC6 (cellular pActivity 6.39); HDAC4 (cellular pActivity 8.25) -> Cyclo(-L-Am7(S2Py)-Aib-L-Phe-D-Pro-)
HDAC1 (cellular pActivity 7.96) -> PD081817
HDAC1 (cellular pActivity 7.96) -> PD085341
HDAC1 (cellular pActivity 8.0) -> PD083646
HDAC1 (cellular pActivity 8.0) -> PD084533
HDAC1 (cellular pActivity 8.04); HDAC2 (cellular pActivity 8.04) -> PD127704
HDAC1 (cellular pActivity 8.1) -> PD083289
HDAC1 (cellular pActivity 8.19); HDAC4 (cellular pActivity 8.4); HDAC6 (cellular pActivity 7.58) -> Cyclo(-L-Am7(S2Py)-Aib-L-Ser-D-Pro-)
HDAC1 (cellular pActivity 8.21) -> PD082333
HDAC1 (cellular pActivity 8.21); HDAC6 (cellular pActivity 7.44); HDAC4 (cellular pActivity 8.49) -> Cyclo(-L-Am7(S2Py)-Aib-L-Ph4-D-Pro-)
HDAC1 (cellular pActivity 8.29) -> PD081933
HDAC1 (cellular pActivity 8.33); HDAC4 (cellular pActivity 8.38); HDAC6 (cellular pActivity 7.54) -> Cyclo(-L-Am7(S2Py)-Aib-L-Ala-D-Tic-)
HDAC1 (cellular pActivity 8.44) -> PD183024
HDAC1 (cellular pActivity 8.57); HDAC4 (cellular pActivity 8.62); HDAC6 (cellular pActivity 7.92) -> Cyclo(-L-Am7(S2Py)-D-A1in-L-Ala-D-Pro-)
HDAC1 (cellular pActivity 8.7) -> PD082317
HDAC1 (cellular pActivity 8.8) -> PD081185
HDAC1 (cellular pActivity 8.8) -> PD083482
HDAC1 (cellular pActivity 8.8) -> PD084925
